# positive regulation of TRAIL production

Organism: Bos taurus
Source: Gene Ontology annotations
Aspect: biological process
Evidence codes: IEA electronic annotation

Any process that activates or increases the frequency, rate, or extent of TRAIL production.

Genes annotated directly (1):
- TNFRSF8 (TNF receptor superfamily member 8): involved in, IEA

Identifier: GO:0032759
Synonyms: up regulation of TRAIL production; up-regulation of TRAIL production; upregulation of TRAIL production
Parent terms: is a regulation of TRAIL production; is a positive regulation of tumor necrosis factor superfamily cytokine production
Regulates: positively regulates TRAIL production
